Gene list: Regulation of Epithelial Cell Apoptotic Process (GO:1904035)
Species: Homo sapiens
Database: Enrichr library GO Biological Process 2026
Set type: genes annotated to a Gene Ontology biological process
Resource: http://www.geneontology.org/

Genes (9):
ZFP36L1, BOK, YAP1, USP17L24, CARM1, PKHD1, MDK, ZFP36, NUPR1
